Organism: Homo sapiens
Source: DSigDB
Evidence: approved drug, PubChem bioassay activity

Targets (1):
- DPP4 (dipeptidyl peptidase 4)

Compound: Sitagliptin phosphate monohydrate
